GO term: glycogen biosynthetic process
Species: Sus scrofa
Database: Gene Ontology annotations
Description: The chemical reactions and pathways resulting in the formation of glycogen, a polydisperse, highly branched glucan composed of chains of D-glucose residues.
Identifier: GO:0005978
Synonyms: glycogen anabolism; glycogen biosynthesis; glycogen formation; glycogen synthesis
Parent terms: is a glycogen metabolic process; is a glucan biosynthetic process
Aspect: biological process
Evidence codes: IBA biological aspect of ancestor; IEA electronic annotation

Genes annotated directly (4):
- GBE1 (1,4-alpha-glucan branching enzyme 1): involved in, IEA; IBA
- GYG1 (glycogenin 1): involved in, IBA; IEA
- GYS1 (glycogen synthase 1): involved in, IEA; IBA
- GYS2 (glycogen synthase 2): involved in, IEA; IBA

Genes annotated directly: involved in, IEA (8):
ACADM, AGL, EPM2A, GYG2, NR1D1, PGM2, PPP1R3C, UGP2
